Organism: Rattus norvegicus
Source: Rat Genome Database, Mammalian Phenotype annotations

Genes whose perturbation gives this phenotype (1):
- P2ry2 (purinergic receptor P2Y2): PMID:19155635

Phenotype: abnormal exorbital lacrimal gland morphology
any structural anomaly of the large exorbital (extra-orbital) lacrimal glands that are located subcutaneously at the anteroventral base of the ear adjacent to the parotid gland
Identifier: MP:0013440
Synonyms: abnormal extra-orbital lacrimal gland morphology
Parent terms: is a abnormal lacrimal gland morphology
